Organism: Homo sapiens
Source: Harmonizome dataset GO Biological Process Annotations 2015
Set type: biological process

Genes (13):
- ACER3 (alkaline ceramidase 3)
- DEGS2 (delta 4-desaturase, sphingolipid 2)
- ACER1 (alkaline ceramidase 1)
- SPTLC2 (serine palmitoyltransferase long chain base subunit 2)
- ACER2 (alkaline ceramidase 2)
- SPHK1 (sphingosine kinase 1)
- SGPP2 (sphingosine-1-phosphate phosphatase 2)
- SPTLC3 (serine palmitoyltransferase long chain base subunit 3)
- KDSR (3-ketodihydrosphingosine reductase)
- GBA1 (glucosylceramidase beta 1)
- SPTLC1 (serine palmitoyltransferase long chain base subunit 1)
- SPHK2 (sphingosine kinase 2)
- SGPP1 (sphingosine-1-phosphate phosphatase 1)

Set: sphingoid metabolic process
The chemical reactions and pathways involving sphingoids, any of a class of compounds comprising sphinganine and its homologues and stereoisomers, and derivatives of these compounds. (Gene Ontology, GO_0046519)
Link: http://amigo.geneontology.org/amigo/term/GO:0046519
